Organism: Homo sapiens
Source: DSigDB
Evidence: ChEMBL activity

Targets (1):
- PPARA (peroxisome proliferator activated receptor alpha)

Compound: BMS-687453
